Organism: Saccharomyces cerevisiae
Source: YeastEnrichr library GO Cellular Component 2018
Set type: genes annotated to a Gene Ontology cellular component

Genes (9):
CST9 ECM11 GMC2 MLH1 MSH4 MSH5 TOP2 ZIP1 ZIP2

Set: synaptonemal structure (GO:0099086)
